# isocitrate dehydrogenase (NAD+) activity (GO:0004449)

Organism: Mus musculus
Source: miEAA, GO Annotations indirect mature

microRNAs (2):
mmu-miR-34b-5p, mmu-miR-425-5p
